# muscle cell of ventral acute muscle 2

Organism: Drosophila melanogaster
Source: FlyBase phenotype annotations (phenotypic class, or the anatomical structure affected)

Any muscle cell (FBbt:00005074) that is part of some ventral acute muscle 2 (FBbt:00059142).

Genes whose perturbation gives this phenotype (10):
- slou (slouch): slou<286> PMID:10498687
- ksr (kinase suppressor of ras): ksr<s628> (precursor) PMID:11729154
- spi (spitz): spi<3> (precursor) PMID:11729154
- Ras85D (Ras oncogene at 85D): Ras85D<ΔC40B> (precursor) PMID:11729154
- csw (corkscrew): csw<lf> (germline clone, maternal effect, precursor) PMID:11014820; csw<5> (precursor) PMID:11729154; csw<LE120> (precursor) PMID:11729154
- Raf (Raf oncogene): Raf<11> (precursor) PMID:11729154
- dos (daughter of sevenless): dos<R31> (precursor) PMID:11729154
- pnt (pointed): pnt<Δ88> (precursor) PMID:11729154
- zip (zipper): zip<2> PMID:11784030
- rho (rhomboid): rho<PΔ38> (precursor) PMID:11729154

Further genes annotated to more specific terms (4):
- numb (numb)
- vn (vein)
- Egfr (Epidermal growth factor receptor)
- Dr (Drop)

Identifier: FBbt:00110256
Synonyms: muscle cell of abdominal ventral acute muscle 2; muscle cell of muscle 27; muscle cell of muscle 27 - ventro-lateral external oblique; muscle cell of ventral superficial 3; VA2 cell; VA2 muscle cell
Parent terms: is a A1-7 ventral acute muscle cell; part of ventral acute muscle 2
Child terms with annotated genes: muscle cell of abdominal 1 ventral acute muscle 2 (2); muscle cell of abdominal 2 ventral acute muscle 2 (4); muscle cell of abdominal 3 ventral acute muscle 2 (4); muscle cell of abdominal 4 ventral acute muscle 2 (4); muscle cell of abdominal 5 ventral acute muscle 2 (4); muscle cell of abdominal 6 ventral acute muscle 2 (4); muscle cell of abdominal 7 ventral acute muscle 2 (4)
